# kernel

Organism: Homo sapiens
Source: Harmonizome dataset TISSUES Text-mining Tissue Protein Expression Evidence Scores
Set type: tissue
Association: protein-tissue associations from automated text-mining of biomedical literature
Measurement: association by text-mining

The inner softer part of a seed, fruit stone, or nut. (BRENDA Tissue and Enzyme Source Ontology, BTO_0000668)

Genes (18):
POLR1H, MINK1, RAB25, A2M, UGP2, MN1, PAPSS1, SHMT1, AMY2A, GLUL, KCNQ1, PFKM, PYGB, PYGL, PYGM, HK1, TIPARP, CD79B
